GATA4 (GATA binding protein 4)
Homo sapiens, ChEA3 tissue library, cervix

Content: genes co-expressed with the factor in samples of this tissue

Co-expressed genes (300):
MAGEA4, HMX1, KIF1A, KLHDC8A, DCDC2, SEMA3D, NF1P8, MRPS36P5, AC133551.1, KISS1R, GRID2, MMRN1, MKNK2P1, TP53TG3F, TMEM179, NALF2, RGS4, RP11-510P12.1, AC243734.1, RNASEH1P1, TP53TG3GP, SOX2, OTOL1, RAB39B, RP11-191H23.1,
TP53TG3C, RP11-536C10.17, SYT3, GABRD, TINAG, KAAG1, HCRTR2, DEFB134, AC092013.1, KIF5A, RP11-364B14.3, PALM3, SUMO1P1, BEND4, CAMKV, CYP1D1P, CA8, RP5-1033K19.2, MED15P8, NF1P10, TUBB2B, RP11-432M8.17, CUX2, CLUHP4, LIN28B,
TMEM183AP1, GLDC, RP11-129H15.1, C2orf69P1, PPP1R1A, SNCB, CDRT15P10, SLC8A2, GS1-600G8.4, SOX8, CACNG7, TUBB4A, TBC1D3P1, PIANP, SP3P, ZNF705G, NLRP4, HMGB3P18, CCDC63, NR5A2, RP11-404K5.1, OR8A1, SCG2, USP44, KCNH2,
RP5-961K14.1, SPMIP2, NMS, PPM1E, RP11-47A17.2, TMEM88, ZSCAN1, HSPA1B, CARD18, MYOZ2, KIF5C, SEMA3E, OLIG2, ENTREP2, TOX, SYN1, CBLN1, DASS-161H22.6, CTNNA3, PARP1P2, RP11-436H11.1, ZNF280A, TGIF2LX, PRRT4, DSCR4,
SPRY1, ATXN3L, ADGRG6, MAGEA10, PAX2, RP11-261B23.1, MLLT10P2, RP11-15H7.2, GNAT3, CACNA2D2, IGLON5, XXBAC-BPG32J3.22, MEIOB, PRR36, TRIML1, TRIM48, IGHV2OR16-5, EFNB3, ERHP2, HOXD1, SRXN1, TP53TG3B, NF1P7, HTR6, CDH18,
RNF128, GJA3, PCSK1N, CCT7P2, HBQ1, PAX3, RP11-746M1.2, SCAMP5, RP11-536C10.20, CLUHP5, ADAM2, LY6H, ZNF705D, KCNQ2, MAGEA5P, CES5AP1, TATDN2P3, MAB21L2, DUX4L19, ISYNA1, SOCS5P5, NKAIN1P1, CTD-2319I12.9, RP11-257I8.1, DRD5P2,
CCDC140, DPP3P2, AC104073.1, DNAJB1, ELOCP18, ZNF705CP, SLC32A1, PANX3, ERBB4, MAGEA2, NPPC, LRRC53, REEP2, PM20D1, SOSTDC1, RPE65, NKX2-5, RP11-165D20.1, RP1-186E20.1, PNMA8A, CH17-13I23.1, LRRC3B, RNASEH1P2, LINGO1, RP11-763B22.7,
PDE4DIPP1, ACTG1P22, REG3G, MAGEC1, RARRES2P6, GTSF1, CRMP1, GPC4, PHF21B, OLFM3, ADAM18, VAX1, RP11-178C3.8, UBC, FGFR3P5, RP11-81H14.4, ACTL6B, COL26A1, MRPL9P1, AC136612.1, CT476828.21, CT476828.5, ZNF849P, C2orf72, LDHBP3,
NKAIN1, FBLL1, GPC3, APBB2, TRIM49D2, NEBL, CH507-236L23.2, CH507-338C24.2, ARL4A, PDZD4, AC009477.7, UQCRFS1P3, RAPGEF2, OTX2, RP11-554D14.2, GAP43, DPYSL5, CFAP77, SCGB3A2, NR2E1, RP11-673C5.1, CEND1, HMOX1, FOXG1, RFPL4B,
GNAQP1, RSPH14, UCHL1, ADGRB1, CYP26A1, NMBR, SLC25A5P7, PHLPP1, DDX11L16, FAM90A7, CCDC92B, PALD1, DIRAS1, RP11-554D14.4, MAP3K14, DRD5, CADM2, OR8Q1P, MLIP, CNN2, MGARP, MGAT3, NCOR1P3, HSP90AA1, RPL5P20,
VAX2, GP1BB, CITED1, KCNC3, CHRNA4, GAGE10, BTG4, RP11-432M8.12, RAB6B, ATP1A3, AF146191.6, POM121L2, CNGA4, HHIP, RP11-609L23.2, ANKRD1, CLIC4P3, BARX2, ERICH5, EMID1, OR2H2, DNAJA1P5, DLGAP3, CIB2, OR8A2P,
KIRREL2, SKIDA1, ATP5PBP7, HSPA1A, RP11-1134I14.4, FOXO1B, HSPA8, SLC7A3, KLF14, MED12L, AC004159.1, TCF15, KCNC1, CCDC106, ZFP69B, NID1, RPL23AP80, UGT3A2, TUBB3, TTBK1, KB-1582A10.2, KRTAP5-6, PRAMEF12, DUX4L9, C1orf115
